# GO0009798 axis specification

Organism: Homo sapiens
Source: miEAA, miRWalk GO mature

microRNAs (28):
hsa-miR-210-3p, hsa-miR-103a-3p, hsa-miR-128-3p, hsa-miR-106b-5p, hsa-miR-16-5p, hsa-miR-148a-3p, hsa-miR-9-5p, hsa-miR-27a-3p, hsa-miR-135a-5p, hsa-let-7e, hsa-miR-29c-3p, hsa-miR-98-5p, hsa-miR-192-5p, hsa-miR-186-5p, hsa-miR-132-3p, hsa-miR-215-5p, hsa-let-7e-5p, hsa-miR-155-5p, hsa-miR-122-5p, hsa-miR-34a-5p, hsa-miR-21-5p, hsa-miR-15a-5p, hsa-miR-135b-5p, hsa-miR-181a-5p, hsa-miR-7-5p,
hsa-miR-148b-3p, hsa-miR-324-3p, hsa-miR-335-5p
